Organism: Homo sapiens
Source: Enrichr library ENCODE TF ChIP-seq 2015
Set type: target genes near binding peaks of a transcription factor in ChIP experiments
Resource: http://genome.ucsc.edu/ENCODE/downloads.html

Genes (2000):
AAGAB, AANAT, AARS1, AASDH, ABCA17P, ABCC5, ABCD1, ABHD10, ABHD13, ABHD18, ABHD2, ABLIM3, ABR, ABRAXAS2, ABT1, ABTB3, ACAD9, ACADSB, ACBD3, ACD, ACKR3, ACLY, ACOT13, ACOT7, ACOX3,
ACSF3, ACSM5, ACSS2, ACSS3, ACTR1A, ACTR2, ADAM17, ADAR, ADAT1, ADCY10, ADK, ADM, ADNP2, ADPGK, ADPRS, ADSS2, AFF4, AFMID, AFTPH, AGFG1, AGL, AHI1, AHI1-DT, AKAP10, AKAP5,
AKAP8L, AKIRIN1, AKR1A1, AKR7A2, ALDH1B1, ALG1, ALG10B, ALG11, ALG5, ALG8, ALKBH4, AMACR, AMDHD2, AMN1, AMZ2P1, ANAPC10, ANAPC11, ANAPC4, ANG, ANGEL2, ANGPTL8, ANKEF1, ANKFY1, ANKMY2, ANKRD1,
ANKRD26, ANKRD27, ANKRD40, ANKRD46, ANO6, ANP32B, ANP32E, ANXA7, AOPEP, AP2S1, APEX1, APOA2, APOA5, APOB, APPBP2, APRT, APTX, AQR, ARB2A, ARF1, ARF3, ARFGAP1, ARFGEF2, ARFIP1, ARFRP1,
ARID4A, ARID4B, ARL13B, ARL4D, ARL8B, ARMC2, ARMC3, ARMC5, ARMC9, ARMH3, ARPC3, ARSD, ARSK, ARV1, ASB3, ASGR1, ATAD1, ATAD2B, ATF2, ATF7IP2, ATG16L2, ATG4B, ATG5, ATL2, ATM,
ATOSA, ATP1A1, ATP1A1-AS1, ATP5MC3, ATP5MF, ATP5MF-PTCD1, ATP5PD, ATP6V0A2, ATP6V0B, ATP6V0D1, ATP6V1C1, ATR, ATXN1L, AUNIP, AURKB, AVPI1, B2M, B3GAT3, B3GLCT, B4GALT7, BACC1, BACE1, BAG3, BAG4, BAK1,
BAP1, BAX, BAZ1B, BBS1, BCAP29, BCAS2, BCAS4, BCDIN3D, BCL2L13, BCL2L2, BCL2L2-PABPN1, BDNF-AS, BEND3, BET1, BFAR, BIN3, BIRC5, BLOC1S2, BLOC1S6, BNIP1, BOD1L1, BOLA3, BORCS6, BPHL, BPIFB2,
BRCA2, BRF2, BRK1, BRMS1, BRWD1, BTBD3, BTF3, BTG2, BTN2A2, BUB1B, BUB3, BUD23, BYSL, C11orf24, C11orf58, C11orf71, C12orf43, C12orf60, C15orf40, C17orf75, C18ORF21, C19orf44, C1D, C1orf35, C1orf52,
C1orf74, C20orf96, C22orf39, C2orf68, C5orf15, C6orf52, C6orf89, C7orf57, C9orf72, C9orf78, CAAP1, CAB39, CAB39L, CACTIN, CAHM, CALM1, CALR, CAMK2D, CAPRIN1, CBLL1, CBR4, CC2D1A, CC2D1B, CCAR2, CCDC138,
CCDC163, CCDC47, CCDC57, CCDC7, CCDC85C, CCDC87, CCDC9, CCL14-CCL15, CCL15, CCN2, CCNC, CCNG1, CCNK, CCT2, CCT4, CCT5, CCT6A2P, CCT7, CCT8, CD68, CDC123, CDC23, CDC27, CDC37, CDC42SE1,
CDC5L, CDC73, CDCA2, CDCA5, CDIP1, CDK11A, CDK11B, CDK12, CDK5RAP3, CDO1, CDPF1, CDS2, CEBPA, CENPL, CENPW, CEP152, CEP350, CEP55, CEPT1, CERCAM, CES2, CFAP263, CFAP298, CFAP410, CFAP53,
CFAP61, CFAP70, CFAP74, CGRRF1, CHAC2, CHCHD2, CHCHD4, CHD9, CHIC2, CHMP1B, CHST13, CHTF8, CHUK, CIAO2A, CIAO2B, CIAO3, CIAPIN1, CISD1, CITED4, CKAP2L, CLASP2, CLEC16A, CLOCK, CLPP, CLTB,
CLTC, CLUHP3, CMC1, CNDP2, CNIH1, CNNM2, CNOT11, CNOT7, CNP, CNST, COA1, COA5, COASY, COBLL1, COLCA1, COMMD2, COMMD6, COMMD8, COMMD9, COP1, COPE, COPS3, COPS7A, COPS7B, COQ10A,
COQ9, COX16, COX5B, COX6B1, COX7B, COX7C, COX8A, COXFA4, CPNE4, CPOX, CPSF1, CPSF4, CRADD, CRBN, CREB3L4, CREBRF, CREBZF, CRLS1, CRYZL1, CSE1L, CSNK1D, CSNK2A1, CST3, CSTPP1, CTDSPL2,
CTNNB1, CTU2, CUEDC1, CUEDC2, CUL2, CUL4A, CUTC, CWC22, CWF19L1, CYB561D1, CYC1, CYP4F12, CYP4F2, CYP51A1, DAAM1, DAB2, DANCR, DARS2, DBF4, DBI, DCAF12, DCAF16, DCAF17, DCAF8, DCDC1,
DCP1B, DCTN2, DCTN5, DCTN6, DCTPP1, DCUN1D5, DDHD2, DDIT4, DDX18, DDX19A, DDX19B, DDX21, DDX23, DDX41, DDX47, DDX54, DDX55, DDX6, DELE1, DENND1B, DENND5A, DENND5B, DENND6A, DENR, DEPP1,
DERL1, DFFA, DGUOK, DHODH, DHRS1, DHRS13, DHRS4, DHX29, DHX34, DHX36, DHX37, DHX57, DHX9, DIAPH3, DIMT1, DLGAP5, DLST, DMAP1, DMWD, DNAAF5, DNAH10, DNAH6, DNAJA1, DNAJA2, DNAJB6,
DNAJC11, DNAJC24, DNAJC27, DNAJC5B, DNAJC9-AS1, DNMT1, DNPH1, DNTTIP1, DOCK4, DOLK, DPH3, DPH6, DPH7, DPM3, DPP4, DPP8, DPY19L1, DRG2, DSTYK, DUS2, DUSP11, DXO, DYM, DYNC2I1, DYNC2I2,
DYNC2LI1, DYNLL1, DYNLT1, EBLN3P, ECHDC1, ECHDC2, ECI1, EDC3, EDC4, EDEM1, EDF1, EDRF1, EED, EEF1A1, EEF2, EEFSEC, EFL1, EFNA4, EFR3A, EGR1, EHD1, EID2, EID2B, EIF1AY, EIF2AK2,
EIF2B1, EIF2B3, EIF2S2, EIF3D, EIF3E, EIF3G, EIF3H, EIF3I, EIF3M, EIF4EBP3, EIF4G2, EIF5B, EIPR1, ELMOD2, ELMOD3, ELP4, EMC1, EMC2, EMC3, EMC4, EMC9, EME2, EMG1, ENGASE, ENKD1,
ENO4, ENTREP3, ENY2, EPB41L5, EPC2, EPHA2, EPRS1, ERCC1, ERH, ERI1, ERI2, ERI3, ERICH1, ERICH6, ERLEC1, ERLIN2, ERLN, ERMARD, ERO1B, ERV3-1, ESD, ESPL1, ESRP2, ETFB, EVC,
EWSR1, EXD2, EXD3, EXOC2, EXOC6B, EXOSC10, EXOSC3, EXOSC4, EXOSC7, EXOSC9, F2, FAABTP, FAAH, FAAP24, FABP5P3, FAHD1, FAM111A, FAM114A2, FAM117A, FAM117B, FAM161B, FAM168B, FAM204A, FAM216A, FAM222A,
FAM227B, FAM229B, FAM8A1, FAN1, FANCD2, FANCE, FANCI, FANCL, FARSB, FASN, FASTKD1, FASTKD3, FAU, FBF1, FBL, FBXL5, FBXO22, FBXO24, FBXO34, FBXO36, FBXO6, FBXO9, FBXW2, FBXW5, FBXW8,
FBXW9, FCF1, FCSK, FDPS, FEM1B, FEN1, FHIP2A, FITM2, FKBP14, FKBP2, FKBP7, FKBPL, FKTN, FLJ30679, FLJ37035, FLJ42351, FLRT3, FLT3LG, FLVCR1, FOS, FOXO3, FOXRED1, FRG1BP, FRMD5, FSAF1,
FSIP1, FTO, FYCO1, FYN, G2E3, G6PD, GADD45B, GALK2, GAPDH, GAS5, GATA4, GATAD1, GATC, GATD3, GBA1LP, GCAT, GCC1, GCC2, GCDH, GDPGP1, GEM, GEMIN4, GEMIN6, GEMIN8, GFM1,
GGA2, GGH, GHRH, GID4, GINS1, GINS4, GLO1, GLOD4, GLRX3, GLS, GLS2, GLT8D1, GNAL, GNL3L, GNPAT, GNPTG, GOLGA1, GOLGB1, GOLM2, GOLPH3, GON4L, GOSR1, GPALPP1, GPAT4, GPATCH2,
GPATCH8, GPCPD1, GPS2, GRHPR, GRWD1, GTF2A2, GTF2B, GTF2H1, GTF2H3, GTF3C2, GTF3C4, GTPBP3, GTPBP4, GTSE1, GTSE1-DT, GUF1, GUSB, GUSBP11, H1-10, H1-10-AS1, H2AC6, H3-3B, H4C16, H4C5, HABP4,
HAGH, HAUS2, HAUS5, HAUS8, HEATR5A, HEATR5B, HECTD1, HECTD3, HELB, HELLS, HELQ, HEMK2, HERPUD2, HES1, HIBADH, HIGD1A, HIGD2A, HIPK1, HLCS, HLF, HM13, HMBS, HMG20A, HMGB3, HMGCS1,
HMGN5, HMOX2, HNRNPA0, HNRNPC, HNRNPD, HNRNPH3, HNRNPM, HNRNPR, HNRNPUL2, HNRNPUL2-BSCL2, HOOK2, HPD, HPS3, HSBP1, HSBP1L1, HSD3B7, HSF2BP, HSPA14, HSPA2, HSPA9, HUS1, HYCC1, IARS1, ICMT, ID1,
IDH3B, IER2, IER3, IFI27L1, IFI30, IFRD2, IFT46, IGHMBP2, IGSF23, IK, IL17RB, IL6R, ILK, IMPDH2, INKA2, INO80B, INO80B-WBP1, INTS14, INTS15, INTS5, INTS9, IPO11, IPO13, IPO7, IPO9,
IQCC, IQCH, IRAG1-AS1, IRF9, ISCU, ITCH, ITM2B, ITPKC, ITPR1, ITSN2, JAK2, JMJD1C, JRK, JUP, KANSL2, KANSL3, KAT5, KAT6B, KATNA1, KBTBD3, KBTBD4, KBTBD6, KBTBD7, KCNAB2, KCTD5,
KDELR1, KDM3A, KDM4C, KDM5A, KDM5B, KHDC4, KHDRBS1, KIAA0319L, KIAA0753, KIAA1143, KIF15, KIF20B, KIF22, KIF9, KIFC3, KLC1, KLC4, KLHDC3, KLHDC4, KLHL18, KLHL20, KLHL8, KLLN, KPNA2, KPNB1,
KRAS, KRCC1, KTI12, L3MBTL2, LAMC1, LAMP1, LARP4, LARS1, LARS2, LCLAT1, LCMT1, LDB1, LEAP2, LEMD2, LENG9, LGMN, LHPP, LIG4, LIMK2, LIN37, LIN7B, LINC00242, LINC00466, LINC00526, LINC01547,
LINS1, LIPT2, LMAN2, LMAN2L, LMBRD1, LMO4, LMTK2, LNP1, LOC100129961, LOC100130987, LOC100132356, LOC100133315, LOC100134868, LOC100268168, LOC100287042, LOC100287177, LOC100288069, LOC100288428, LOC100289361, LOC100499467, LOC100506714, LOC100507250, LOC100507266, LOC100507466, LOC100616668,
LOC148413, LOC150776, LOC151534, LOC152217, LOC253039, LOC254128, LOC283050, LOC338739, LOC339290, LOC340544, LOC386758, LOC387647, LOC387723, LOC388796, LOC389247, LOC401980, LOC402160, LOC440925, LOC641298, LOC645166, LOC645513, LOC646851, LOC648691, LOC728558, LOC84931,
LONP2, LRIF1, LRIG3, LRP11, LRRC14, LRRC40, LRRC57, LRRC61, LRRC8E, LRWD1, LSM10, LTN1, LTO1, LUC7L, LUC7L3, LUZP1, LYRM2, LYRM9, LYSMD1, LYSMD3, LYVE1, LZTS3, MAD2L1BP, MAGEF1, MAGOHB,
MAK16, MALSU1, MAN2A2, MAN2C1, MANBA, MAP1LC3B, MAP2K2, MAP2K4, MAP3K1, MAP3K13, MAP3K7, MAPT, MARCHF5, MARVELD2, MAST4, MATCAP1, MAX, MBP, MCPH1, MCTS2, MCU, MDC1, MDH2, MDP1, MECR,
MED18, MED21, MED25, MED30, MED4, MED9, MEIG1, MELTF, MEST, METAP2, METTL1, METTL25B, METTL2B, METTL3, METTL4, MFN1, MICOS10, MICOS10-NBL1, MIEF1, MIEN1, MIMS1, MINDY1, MINK1, MIOS, MIPOL1,
MIR1181, MIR152, MIR208A, MIR22, MIR3175, MIR3190, MIR3191, MIR345, MIR3610, MIR3615, MIR3655, MIR3656, MIR3917, MIR4469, MIR4470, MIR4515, MIR4741, MIR611, MIX23, MLLT11, MMAA, MND1, MOB1A, MOCS1, MOGS,
MON1B, MPDU1, MPZL3, MRE11, MRFAP1, MRM1, MRM3, MRPL12, MRPL14, MRPL16, MRPL17, MRPL21, MRPL23-AS1, MRPL28, MRPL36, MRPL39, MRPL40, MRPL44, MRPL49, MRPL51, MRPL52, MRPL55, MRPL9, MRPS11, MRPS15,
MRPS16, MRPS17, MRPS25, MRPS27, MRPS31, MRPS33, MRPS7, MRPS9, MRTFA, MRTO4, MSMO1, MST1, MSX1, MTAP, MTCH2, MTERF3, MTERF4, MTF2, MTHFD1, MTHFSD, MTIF2, MTMR9, MTREX, MTRR, MTX3,
MUL1, MUS81, MYADM, MYBBP1A, MYEF2, MYH9, MYO19, MYO1B, MYO5B, MYORG, N4BP2, NAA20, NAA38, NAA50, NAF1, NAGPA, NAPB, NAPEPLD, NAPG, NAT9, NBR2, NCAPG2, NCAPH, NCBP1, NCBP2,
NCSTN, NDC80, NDOR1, NDRG1, NDUFA1, NDUFA12, NDUFA2, NDUFA5, NDUFA7, NDUFAB1, NDUFAF1, NDUFAF6, NDUFB10, NDUFB6, NDUFB7, NDUFB9, NDUFS1, NDUFS3, NECAP1, NEIL3, NEK1, NEK5, NEMP1, NEMP2, NEU1,
NEURL2, NFAT5, NFE2L1, NFKBIA, NFKBIB, NFU1, NFXL1, NFYC, NHERF1, NHP2, NID1, NIPA2, NIPSNAP3A, NKAP, NKIRAS1, NLE1, NMB, NMD3, NME9, NOA1, NOB1, NOC4L, NOL10, NOL11, NOL8,
NOM1, NOP14, NOP2, NOP58, NPC1L1, NPHP1, NPHP3-AS1, NPM1, NPRL3, NR1H2, NR2C1, NRDC, NSDHL, NSL1, NSMCE1, NSMCE2, NSRP1, NSUN6, NSUN7, NTHL1, NUBP1, NUDCD3, NUDT17, NUDT21, NUMB,
NUP107, NUP133, NUP188, NUP205, NUP214, NUP85, NUP98, NUTF2, NVL, NXF1, OAT, OGT, OMA1, OPA3, OSGEP, OST4, OTUD3, OTUD6B, OTUD7B, OTX1, P2RY2, PABIR1, PABPC4, PACC1, PAF1,
PALB2, PALS1, PAQR3, PARD6B, PARL, PARN, PARP1, PARP11, PARP3, PBK, PCCA, PCED1A, PCID2, PCM1, PCOLCE, PCYT1A, PDCD10, PDCD5, PDCD6, PDCD6IP, PDCD7, PDE12, PDE4A, PDE8A, PDIA5,
PDLIM1, PDLIM7, PDRG1, PDS5A, PEBP1, PEG3, PEMT, PET117, PEX10, PEX13, PEX19, PEX26, PEX3, PEX39, PFAS, PFDN4, PGGT1B, PGM1, PGM3, PGS1, PHAX, PHB2, PHF20L1, PHF21A, PHF23,
PHLDA3, PHTF2, PI4K2A, PIERCE1, PIGG, PIGH, PIGL, PIGP, PIGT, PIGV, PIM2, PIN1, PINX1, PITPNA, PKIB, PLD2, PLEKHA8P1, PLK1, PLXNB1, PMPCA, PMPCB, PMS2P3, PMVK, PNN, PNPLA6,
PNPT1, PNRC1, POC1A, POFUT3, POLB, POLD3, POLDIP2, POLI, POLR1H, POLR2A, POLR2C, POLR2D, POLR3D, POLR3E, POLRMT, POP4, POU2AF3, POU4F1, PPARGC1A, PPCDC, PPFIBP1, PPIB, PPIF, PPIL4, PPM1D,
PPM1K, PPP1CC, PPP1R12B, PPP1R15A, PPP2R3C, PPP3CC, PPP3R1, PPP6C, PPWD1, PRAME, PRDX2, PRDX4, PREB, PRELID2, PRKAB2, PRKRIP1, PRMT1, PRMT3, PRMT7, PRMT9, PRP4K, PRPF18, PRPF6, PRRC2C, PSAT1,
PSEN1, PSMA6, PSMC3, PSMD14, PSMG3-AS1, PSPH, PTBP1, PTCD1, PTEN, PTPDC1, PTPN18, PTPN6, PTPRG, PTPRU, PTS, PUF60, PXT1, PYCARD, PYM1, QARS, QDPR, QTRT2, RAB21, RAB3GAP2, RAB5B,
RAB5C, RAB7A, RABGGTA, RAD18, RAD21, RAD50, RAD51B, RAD51C, RAD51D, RAD52, RAD54L, RALA, RANBP2, RANBP6, RB1, RBBP8, RBBP9, RBKS, RBL1, RBM18, RBM24, RBM26-AS1, RBM27, RBM28, RBM42,
RBM43, RBM4B, RBM8A, RBPJ, RCC1, RCE1, RECQL, REL, REPS1, RERE, RETSAT, RFC1, RFC3, RFC5, RFESD, RFT1, RFWD3, RFXANK, RFXAP, RGS2, RGS9BP, RHOT2, RIBC2, RIDA, RIF1,
RIPK2, RIPK4, RMDN1, RMDN3, RMND5B, RNASE4, RNASE8, RNASEH1, RNASEH2A, RNF103, RNF113A, RNF115, RNF123, RNF130, RNF138, RNF141, RNF149, RNF166, RNF167, RNF20, RNF216, RNF34, RNF41, RNF7, RNPC3,
RNU11, RO60, RPF2, RPL13A, RPL13AP5, RPL14, RPL21, RPL21P28, RPL22, RPL22L1, RPL24, RPL26, RPL26L1, RPL29, RPL3, RPL35, RPL36, RPL36AL, RPL37, RPL37A, RPL38, RPL41, RPL7A, RPL9, RPLP0,
RPN1, RPP14, RPP38, RPS19BP1, RPS20, RPS26, RPS27, RPS3, RPS3A, RPS6KB1, RPS6KB2, RPS7, RPS8, RPTOR, RPUSD4, RRAGA, RRP1, RRP15, RRP1B, RRP8, RSBN1, RSL24D1, RSPH3, RTF2, RTKN2,
RTL10, RTN4, RUBCN, RUNDC1, RUNDC3B, RUSC2, RUVBL2, RWDD2B, SAFB, SAP18, SAP30BP, SAR1B, SAXO2, SC5D, SCAF11, SCAF8, SCAMP1, SCAMP3, SCAMP5, SCAND2P, SCAND3, SCARNA2, SCFD2, SCML1, SCRN2,
SDC1, SDCBP, SDE2, SDF2L1, SDHAF2, SDHC, SEC13, SEC14L1, SEC16B, SEC22B, SEC24A, SEC24D, SEC31A, SEC61A1, SECISBP2, SECISBP2L, SEL1L, SELENBP1, SELENOK, SELENOW, SEPTIN11, SEPTIN7, SEPTIN7P2, SERINC5, SERP1,
SERPINC1, SERPINI1, SERTAD1, SERTAD3, SETDB1, SF3B2, SF3B5, SFPQ, SGF29, SGK3, SGTA, SH3GLB1, SH3RF1, SHARPIN, SHC1, SHQ1, SIPA1L3, SIRAL1, SIVA1, SKA1, SKIL, SKP2, SLC15A4, SLC16A1, SLC16A10,
SLC17A5, SLC20A1, SLC25A16, SLC25A32, SLC25A36, SLC25A37, SLC25A4, SLC25A5, SLC25A5-AS1, SLC25A6, SLC26A6, SLC28A1, SLC2A4, SLC30A10, SLC30A9, SLC31A2, SLC35A1, SLC35A2, SLC35A3, SLC35B4, SLC36A1, SLC37A3, SLC38A10, SLC38A2, SLC39A9,
SLC5A9, SLC66A2, SLC75A1, SLC7A11, SLC7A5P2, SLC7A6OS, SLU7, SMARCA5, SMARCC1, SMC1A, SMC1B, SMC5, SMIM11, SMIM15, SMIM7, SMNDC1, SMOX, SMPD2, SMPD3, SMU1, SMYD3, SMYD4, SNAPC3, SNAPC5, SNHG1,
SNHG12, SNHG20, SNHG3, SNHG6, SNHG7, SNHG8, SNIP1, SNRNP27, SNRNP48, SNRNP70, SNRPA, SNRPF, SNTB2, SNX5, SOWAHC, SOX9, SP5, SPATA4, SPATA7, SPCS2, SPECC1, SPEF2, SPG11, SPG21, SPHK2,
SPNS1, SPRTN, SPRYD4, SPRYD7, SPTLC1, SQOR, SRFBP1, SRP19, SRRM2, SRRM3, SRSF10, SRSF11, SRSF3, SSBP1, SSC4D, SSR1, SSR3, STEAP1, STEEP1, STK16, STK17B, STK38L, STOML1, STT3A, STX16,
STX16-NPEPL1, STX18, STYXL1, SUCLG1, SUCLG2, SUGCT, SUGT1P3, SULF2, SULT1C4, SUMF2, SUPT4H1, SUPT5H, SUPT6H, SUV39H1, SUV39H2, SVIL, SVIP, SWI5, SWSAP1, SYNCRIP, SYNRG, SYP, SYS1-DBNDD2, TAB3, TACO1,
TADA1, TAF10, TAF1A, TAF1B, TAF1C, TAF5, TAF7, TAMM41, TAOK2, TARDBP, TATDN1, TATDN3, TBC1D32, TBCB, TBCCD1, TBL3, TBP, TCAIM, TCIRG1, TCOF1, TCP11L2, TCTN3, TDP1, TEFM, TENT4B,
TEP1, TET1, TEX264, TEX9, TFAM, TFCP2, TFIP11, TFRC, TGDS, TGFBR2, THAP7, THAP9, THOC1, THPO, THSD1P1, THUMPD1, TIA1, TIAL1, TIGAR, TIMM10B, TIMM29, TIMMDC1, TINF2, TIPARP, TJAP1,
TLE3, TM2D2, TM4SF1, TM7SF3, TM9SF1, TM9SF2, TMC7, TMCO1, TMED1, TMED10, TMEM106C, TMEM107, TMEM123, TMEM128, TMEM135, TMEM147, TMEM165, TMEM18, TMEM184C, TMEM198, TMEM203, TMEM208, TMEM209, TMEM217, TMEM222,
TMEM230, TMEM250, TMEM256, TMEM256-PLSCR3, TMEM258, TMEM260, TMEM39A, TMEM39B, TMEM43, TMEM51, TMEM53, TMEM79, TMF1, TMPO, TNFAIP1, TNFRSF21, TNFSF9, TOMM20, TOMM20L, TOP1, TOP2A, TOR1A, TOR1B, TOR3A, TOX4,
TP53, TP53INP2, TPCN1, TPD52L1, TPRKB, TPT1, TRAF6, TRAFD1, TRAK2, TRAP1, TRAPPC2, TRAPPC2B, TRIAP1, TRIB1, TRIM23, TRIP11, TRIP4, TRMT1, TRMT10C, TRMT13, TRMT2A, TRMT6, TRMT61B, TRNAU1AP, TRNP1,
TRPM7, TRUB1, TSC1, TSEN15, TSLIG3B, TSN, TSNAXIP1, TSPAN31, TSR3, TTC14, TTC23L, TTC31, TTC32, TTC4, TTF2, TTLL4, TTLL7, TTPAL, TUBA1C, TUBA4A, TUBB2A, TUBB3, TUBB4B, TUBGCP5, TUBGCP6,
TUFT1, TUSC2, TUT1, TXLNG, TXNDC12, TXNDC17, TXNL1, TXNRD3, TYK2, TYSND1, TYW1, TYW5, U2AF1, U2AF1L4, U2AF2, UBA1, UBA2, UBAC2-AS1, UBALD1, UBE2B, UBE2D2, UBE2F, UBE2F-SCLY, UBE2G2, UBE2H,
UBE2N, UBE2V1, UBE2V2, UBE2Z, UBE3A, UBE4A, UBFD1, UBL7, UBR2, UBR7, UBTD1, UBXN1, UBXN4, UBXN8, UCHL5, UFL1, UFSP2, UHRF2, ULBP3, ULK3, UNK, UPF3B, UQCC5, UQCRC1, UQCRQ,
URB2, USB1, USP15, USP16, USP19, USP25, USP8, USP9X, UTP18, UTP23, UTP25, UTP4, UTP6, VAC14, VASN, VAX2, VCF1, VCPKMT, VDAC3, VEGFA, VEZT, VMA12, VMA21, VPS13D, VPS25,
VPS29, VPS33B, VPS36, VPS37A, VPS37D, VPS4B, VPS51, VPS9D1, VRK1, VTN, VTRNA1-2, WARS1, WASHC4, WASHC5, WDCP, WDR1, WDR13, WDR18, WDR19, WDR25, WDR27, WDR31, WDR35, WDR43, WDR44,
WDR89, WFDC10A, WFDC3, WRAP73, WRNIP1, WSB1, WTAP, WWC2-AS2, WWP1, XPNPEP3, XRCC1, XRCC5, XRCC6, XRRA1, XYLB, YBEY, YDJC, YEATS4, YIF1A, YIPF2, YIPF3, YJU2, YJU2B, YME1L1, YRDC,
YTHDC1, YTHDC2, YTHDF2, YTHDF3, YWHAQ, ZBBX, ZBED11, ZBED5, ZBED8L, ZBTB17, ZBTB8B, ZC3H10, ZC3H13, ZC3H15, ZC3H7B, ZCCHC17, ZCCHC7, ZCCHC8, ZFAND2A, ZFC3H1, ZFP1, ZFP37, ZFR, ZHX1, ZIM2,
ZKSCAN5, ZMAT2, ZMAT5, ZMPSTE24, ZMYM5, ZNF12, ZNF121, ZNF136, ZNF14, ZNF148, ZNF169, ZNF18, ZNF184, ZNF202, ZNF205, ZNF211, ZNF224, ZNF23, ZNF230, ZNF253, ZNF266, ZNF271P, ZNF276, ZNF286A, ZNF3,
ZNF300, ZNF317, ZNF337, ZNF343, ZNF350, ZNF408, ZNF420, ZNF425, ZNF426, ZNF436-AS1, ZNF438, ZNF443, ZNF484, ZNF490, ZNF501, ZNF503, ZNF526, ZNF547, ZNF552, ZNF555, ZNF562, ZNF572, ZNF589, ZNF593, ZNF595,
ZNF613, ZNF614, ZNF629, ZNF638, ZNF646, ZNF684, ZNF689, ZNF695, ZNF709, ZNF718, ZNF746, ZNF767P, ZNF771, ZNF776, ZNF784, ZNF791, ZNF805, ZNF813, ZNF846, ZNF878, ZNRF2, ZSCAN16, ZSWIM1, ZSWIM7, ZYX

Gene list: BRCA1 HepG2 hg19
